epidermal nevus
Rattus norvegicus, Alliance of Genome Resources disease annotations

A skin disease characterized by localized epidermal thickening with hyperpigmentation that develops at or shortly after birth.

Identifier: DOID:0111162
Synonyms: epidermal naevus; nonepidermolytic keratinocytic nevus
Parent terms: is a skin disease; is a Nevus
Evidence codes: IEA electronic annotation

Associated genes (6):
- Fgfr3 (fibroblast growth factor receptor 3): implicated via orthology, IEA based on FGFR3 (Hsa)
- Hras (HRas proto-oncogene, GTPase): implicated via orthology, IEA based on HRAS (Hsa)
- Hrasl1 (HRas proto-oncogene, GTPase like 1): implicated via orthology, IEA based on HRAS (Hsa)
- Nek9 (NIMA-related kinase 9): implicated via orthology, IEA based on NEK9 (Hsa)
- Nras (NRAS proto-oncogene, GTPase): implicated via orthology, IEA based on NRAS (Hsa)
- Pik3ca (phosphatidylinositol-4,5-bisphosphate 3-kinase, catalytic subunit alpha): implicated via orthology, IEA based on PIK3CA (Hsa)
